Regulator: E2f1 (E2F transcription factor 1)
Organism: Mus musculus
Source: RegNetwork

Targets (2417):
Mageb3, Prr14l, Vma22, Snord61, mmu-miR-3098-5p, Ivns1abp, Elf1, mmu-miR-196b-5p, Pola2, Lamtor1, D130020L05Rik, Btf3, Il1rapl1, Dusp28, Dlgap4, Tmem256, Slc15a4, Wdr82, Zcchc7, Scrn3, A230072E10Rik, Lhx2, Numa1, Sgsm2, Sox15,
Acbd4, Cnih1, Sall1, Prdx6, Cstf2t, Zbtb9, Snapin, H2ac11, Tex9, L1td1, Mafa, Gm12992, Chmp7, Rpl30, Lpar2, Spata6l, Txndc9, Lmbrd2, Chrdl1, Smg6, Klhdc3, Fbxw7, Cnnm3, mmu-miR-149-5p, Pak4,
Smg8, mmu-miR-32-3p, Acbd6, Polr3a, Timm13, Notch2, Zranb3, E130102H24Rik, Dctpp1, Zfp516, Zmynd19, Zmat3, Ahcy, mmu-miR-3086-5p, Ermard, Ttc13, Tgfbrap1, Pcolce2, Sh2b2, Dact2, Med22, Ca2, Nbeal2, mmu-miR-221-3p, Cdk14,
Ssbp4, Jpt2, Klf16, Cbx5, Sp2, Pdgfa, Rab3gap2, Atp5pb, Srsf7, mmu-miR-3073b-5p, Tstd2, Abhd2, Lta4h, Akr1b1, Cbx6, Ndufc1, Eya3, H4c9, Apom, Tmed7, Ap2s1, mmu-miR-467a-3p, Tfb1m, Tango6, Mir5131,
Akap13, Tmem209, Mir6359, Sinhcaf, Ciao2b, mmu-miR-221-5p, Rapgef6, Taf7, Patl1, Calr, H2bc9, Shcbp1l, Thap4, Tmem80, Csde1, Ap4e1, 2610524H06Rik, Pcsk2, Slc38a6, Mir6378, Rel, Eif2d, Pcdh18, R74862, Rps10,
Gapdh, Aimp2, Cdc6, Slc30a1, Ccng2, Nubpl, Rps26, C130036L24Rik, 1810024B03Rik, Spdyaos, Prmt1, Sik2, mmu-miR-5624-5p, Btbd1, Hspa4, Klhdc4, Hspe1, mmu-miR-200c-3p, Ift172, Synj2bp, Hmgb2, Mir191, Cry2, mmu-miR-1934-3p, Tpm4,
Rbbp5, Rnu11, Vps35l, Hcfc1, Mt2, Huwe1, Ttc9b, Pagr1a, Mir484, mmu-miR-1934-5p, Tmem253, H2az1, Slc12a4, Fbrsl1, Dync1li2, Slc25a20, mmu-miR-1247-3p, Atf5, Oxsr1, Glud1, Prpf38b, Ubl7, mmu-miR-680, mmu-miR-3063-5p, Hat1,
Ecel1, Zwilch, Gm5468, Sirt3, Tnfrsf22, Lin9, Slc6a4, Dlg3, Nr2f1, Ksr1, Grip2, Atg5, Ska1, Brwd1, Riok1, Arl6ip6, Usp49, Ufsp1, Srsf1, 1600020E01Rik, Kdm2b, Polr2g, Atraid, Usp19, Cnot11,
Med14, H2bc15, 2700099C18Rik, Hdgf, 2010109A12Rik, mmu-miR-669m-3p, Gm5464, Gatb, Sv2b, Prob1, 9330158H04Rik, Gad1, mmu-miR-3098-3p, Ak2, Nthl1, Nipa2, Adm, Rbmx, Tmem245, Utp4, Ppp1r2, Chd9, Actn3, mmu-miR-425-5p, mmu-miR-1929-3p,
Wnt5a, Ajuba, Hist1h2ap, Acsl4, Dusp12, mmu-miR-153-3p, Rfc3, Cemip2, Crem, Prdx4, Pola1, Scarna10, Prkce, H3c1, Afmid, Pcna, Mir5114, Dmtn, Xpo5, Ucn3, Mttp, Polr2a, Ensa, Tatdn1, Sap130,
Hs3st3b1, Tpbgl, BC068157, Denr, 3000002C10Rik, Rmi1, Man2c1, Iws1, Etohd2, Hnrnpa0, Fzd1, Clpp, Ube2b, mmu-miR-196a-2-3p, Senp1, Mms22l, Mir26b, Epo, mmu-miR-425-3p, Nup155, Klf13, Hoxa13, Eef1g, Pex14, Phox2a,
Arl4a, Insig1, Rcor2, Ranbp2, Xkr5, Dchs1, Ndufaf5, Vars1, Ccdc138, Mageh1, Melk, Tada2a, Rpl35, Efnb1, mmu-miR-222-3p, Txn2, Eif3f, Rnf10, Aarsd1, Pfkfb2, 2410006H16Rik, Ehbp1, Atp6v1a, mmu-miR-129-5p, Srsf3,
Lsg1, Nemp2, Myb, Tubb2a, Mir1903, G730013B05Rik, Mirlet7i, Slc20a1, Cpne5, Nelfb, Bcas2, Chrm4, Pcbp1, Zic3, Mir6387, Cog8, Slc25a1, Tmem18, Apeh, Ndc1, Cox5a, Nalf1, Pdia3, Vrk1, Srrm1,
Zfp219, Ehd1, Tasor, Commd5, Foxn2, mmu-miR-18a-5p, Zfp207, Gja1, mmu-miR-669a-5p, Tmem250, Dynlt4, BC068281, Mettl15, Adam10, Pdxk, LOC100044193, Zgrf1, Mtss1, Hax1, H2bc3, Cox7a2l, Maf1, Ubb-ps, Nsmce1, Esyt1,
Use1, Sgcz, Rab11fip3, Dok1, Mir92-1, Mcf2l, Mbnl1, Fbxl19, Mamstr, Clpx, Aire, Larp7, Zbed6, Etf1, Apex1, 6030443J06Rik, Cdk7, U2af2, Shc1, Cdc23, 5730420D15Rik, Spag5, Dnajc2, Rps11, BC003965,
Sap30l, Rnf181, Mir1247, Gstz1, Zfp36l1, Mir688, Fbxw4, Snta1, Dmc1, mmu-miR-1247-5p, Tgfbi, Oprm1, mmu-miR-92a-1-5p, Rwdd1, Them6, Dnajc11, Pdhx, Wdr76, Npcd, Rpl36al, Rsbn1l, Rims2, C87436, Seh1l, Clock,
Spry4, 1700123M08Rik, Yy1, B3galt4, Scx, Bop1, mmu-miR-196a-5p, Tbrg3, Sh3gl1, Zswim9, Kxd1, Rbm28, S100a9, Pold3, Morf4l1, Mrpl50, Polr1g, Matcap1, Sphk1, Tmx1, Hmgcl, Ltbp4, Smc1a, Rassf1, Btbd10,
Chek1, Cdca5, Otx2, Mcmbp, Arhgap1, Rb1cc1, Pabir2, Nrgn, Mir18, Spcs3, Msh6, Mir695, Zrsr2-ps1, Mrpl49, Spring1, Fut8, Wdr36, Rhobtb1, Ing5, Gpaa1, Colgalt1, Psmd11, Wrap73, Clta, Cdt1,
Kmt5a, Nlgn3, Prrg3, Morn3, Mrto4, Myc, Ccdc90b, Ahdc1, Zfp41, Klf9, Map2k3, Eif2ak2, Gprc5b, Amotl2, BC004004, Trpm7, Peg10, Slc35f2, Arid4b, Mfge8, Pimreg, Gins1, Evc2, Antkmt, Rbl1,
H2bc4, Irag2, Itpa, Ddx42, Mir19a, Ap1s1, Skp1, Nlgn2, Pus10, Ep300, Nap1l1, Ackr3, Alms1, Gcnt2, Dna2, Krt19, Pde4b, Gnb3, H3c10, Pcmt1, Cep78, Mcm7, Zfp568, Haus8, Exosc4,
Gfer, Gpr62, Ppp3ca, Mir5110, H3f3a, Ikzf3, mmu-miR-669h-5p, Rpl31, Taf9, Arf3, Kifc3, Rbm15b, Rhd, Six5, Bcat1, Crlf3, Psmg1, Dock1, Orc4, Scaf4, Fancf, Mir183, Ano8, Ap4m1, mmu-miR-141-5p,
Eif3c, R3hcc1l, Mir5123, Plekhg2, Rpl32, Tbc1d15, Aven, Urb2, B330016D10Rik, F730043M19Rik, Csnk2b, Prdm8, Tbl1xr1, mmu-miR-20a-5p, Ube2s, Rad51, 1700039E22Rik, Fanci, Dtl, Sp1, Traf7, Gm20337, Ptpn14, mmu-miR-384-5p, Brca1,
Dis3l2, mmu-miR-153-5p, Rabepk, Nectin1, Pelp1, Zc3h11a, Slain2, Cd164, mmu-miR-3471, Sorcs2, Snora7a, Set, Hexb, 4833418N02Rik, Zfp180, H3c14, E2f3, 2310010J17Rik, Pura, Phyhipl, Fcf1, Cabin1, Atp6v1b2, Rpl28, Matn3,
Pusl1, Gm13238, Dpp6, Rpl37, 2610307P16Rik, Plekhh3, Ggps1, Tdp2, Dmxl1, Or2c1, Akap1, Timm10b, Dek, Dscc1, Qki, Pdf, Cdc42bpg, mmu-let-7i-5p, Unkl, Pa2g4, Sms, Bud31, Kcnq4, mmu-miR-297a-5p, Nanp,
Hs6st1, mmu-miR-1897-5p, mmu-miR-1a-3p, Lrrc25, Dio3os, mmu-miR-101b-5p, mmu-miR-183-3p, Eri3, Ccdc59, Snurf, Vac14, Tent4a, AA388235, Cyp2r1, BC030500, Sppl2a, Vmn1r42, Tmpo, Samd10, Prodh, Rnf4, Chek2, Gabpb1, Srsf10, Fam76b,
Slc39a14, Mrps5, Fhod1, Wdr3, mmu-miR-135a-5p, Sem1, Cdnf, Pnpt1, Sowahc, Rcc2, Rps6, Mical1, H4c1, Mrpl38, Nrk, Nagpa, Vmn1r229, Bkgd, 4933427D14Rik, Nde1, Otx1, Nsun6, Or1ad6, Prr35, mmu-miR-3059-3p,
Fmr1os, C330024D21Rik, Parvb, Vegfa, mmu-miR-466h-3p, Brip1, Zfp81, Ficd, Ybx2, Pxmp2, Txndc11, Elavl2, Maip1, Mad2l2, Arsj, Tafa4, Qpctl, Hoxa10, Txlng, Cd2bp2, Wbp2nl, Zfp59, Mt1, Shc2, Cenpo,
Tex2, Ptma, Hnrnpul2, Snord49a, Ctsf, Hoxa4, Kat7, Stk4, Topbp1, Snord42a, Spg7, Slc38a1, Setd1b, Mrfap1, Acad10, Chrd, Trappc11, Armc6, Cc2d1b, Inafm2, Mmp11, mmu-miR-19a-5p, Ss18, Mier1, Arid1b,
mmu-miR-133a-5p, Abracl, Cpsf2, Xpo7, Supt6, mmu-let-7i-3p, Thap11, Fmr1, Dnajb14, Srgap2, Cd8b1, Arrdc5, Nelfa, Hoxb9, Ndufb8, mmu-miR-362-5p, mmu-miR-3063-3p, Zfp114, Zfp236, Tmem231, Cct6b, Ago2, Ubr7, mmu-miR-574-3p, Rab11b,
Ptprb, Gamt, Amigo1, Socs3, Ifnar2, Hadhb, Arc, Rabac1, Pelo, Ybx3, Sap30, B3galt6, Laptm4b, Mindy1, 2500004C02Rik, Wasl, Togaram1, mmu-miR-3060-5p, Cdkn2a, Kcnc1, Nacc1, Snrpn, Golga7, Ezh2, Nf2,
Fbln1, Atp2a2, mmu-miR-218-5p, Safb2, Tet2, Trim72, Fbxl9, 2900092D14Rik, Mir96, Pdss2, Tll2, Adcy1, Ppp1r7, Gal3st4, Coa4, Ctdsp1, Letm1, Prps2, Rasal2, Scai, Hnrnpdl, mmu-miR-466b-3p, Erh, Hus1, Kcmf1,
Setd2, Trpc2, Igf2r, Eif3l, Zfp830, H2ac7, mmu-miR-196b-3p, Ccne1, Taf13, Msrb1, Fpgt, Diaph1, Emc3, Tmem214, Plscr1, Zfp36l2, Orc1, 1600023N17Rik, Mir6375, Lrrfip1, Crabp1, Hdac10, mmu-miR-1249-3p, Grm7, H2ax,
Ctdspl, Wnt9a, Igf1r, Bmpr1b, H2ac10, Fasn, Dhfr, Abhd11, Sema6d, Mir6409, Cbx8, Tmem132e, H2ac23, F2rl1, Mrpl51, Pgap6, Hormad1, Wdr86, Slc25a48, Mak16, Dctn3, Zfp532, Grwd1, Tap1, Dhx15,
Arf6, Prrc2c, Snord16a, Blvra, Cd151, Mir6405, Bcl6b, Tra2b, Mir3063, Sigirr, Xrcc1, Idh3g, Rps9, Pcdhgc3, Trmt6, Arrdc2, Racgap1, Ddx18, Ppp1r8, E2f4, Phf21a, Scaper, Ddx1, Igf2, mmu-miR-500-5p,
mmu-miR-6537-3p, Cradd, mmu-miR-344g-5p, H2ac20, Ctcf, Gm12191, Stxbp3a, Ermardl1, Zfp653, Smndc1, Pla2g12a, Brca2, BC030867, Rbpj, mmu-miR-96-3p, Hmgn5, Hsp90b1, Ksr2, G3bp1, mmu-miR-17-5p, Mir1195, Anp32b, Sez6, Brd7, Mbtps1,
Foxd3, Myo1e, Ywhah, Zfp932, Polr2b, Mir6384, Bcat2, Spint2, 4930465K10Rik, Ier5l, Il9r, Gen1, Cdk10, Tspyl4, Ltn1, Gclm, Ppp1r15a, Itgb1bp2, Necap1, Mea1, A630072M18Rik, Hoxc12, Eapp, Slc10a7, E2f1,
Gpr158, Ccar1, Snapc3, Ccna1, Fads2b, Cbx3, Scyl3, Rps20, Daxx, Ranbp1, Fus, Zfp771, Arhgef9, Emc6, Plekha4, Thap7, Nog, A930024E05Rik, Mir6410, S100a7a, Dhx16, Ppp1r16a, Afg2b, Sox9, Psmb7,
Usp5, Adck5, Mir6380, Camk2b, Luc7l2, Or6c65, Spats2, Map4k1, Pradc1, Saysd1, Myl2, Timm17a, Ccnh, Glb1, Mat2b, Ubc, Tent4b, Jam2, Prmt9, Efcab7, Slc1a5, Mir669i, Hoxb7, tk, mmu-miR-1249-5p,
Atp6v0d1, Appl1, Vps26c, Htr7, Sult4a1, Vamp3, Ppp2r3d, Sst, Junb, Bhlhe23, Snord35b, Pxylp1, Tymp, mmu-miR-875-3p, Zfp609, Rpl5, Cc2d1a, AI314180, Nasp, Gm6225, Uhrf1, mmu-miR-466g, Cbx7, Dzip1l, mmu-miR-26b-5p,
Rbl2, Rad51b, Gmppb, Hapstr1, Ppm1d, Creb1, Ran, Rela, Irx5, Fam227b, Cd38, Hira, Klhl15, Kansl1, Eps15l1, Sumo3, Exoc4, Cstf3, mmu-miR-26b-3p, Khnyn, Mcrs1, Cfap57, Kdm3b, Eif2s2, Dapk3,
Mcm5, Fundc2, Cops3, Top2a, Hamp, Zfp955a, Maco1, mmu-miR-362-3p, H2ac4, Zfp827, Wnk1, Pard3, Eif4a1, Nudcd2, Plcl2, Syngr3, Lin28b, mmu-miR-467a-5p, Thtpa, Trip10, Mir5103, Anapc13, Mns1, Kansl3, Trim39,
Fdft1, Mir218-1, Tug1, Snord37, Zcchc17, Wsb1, Aspscr1, Zbtb40, Dhx30, Psmc4, Brpf1, Vtn, Deaf1, Sirt4, Rpl24, Ngdn, Mdga1, mmu-miR-1929-5p, Rundc1, Oxr1, Selenof, mmu-miR-19b-3p, Etnk1, Prpf38a, Rps14,
Sltm, Prpf8, Katna1, Kars1, Cdk1, Prkcsh, Mtfp1, Slc35a3, Snora24, Zeb1, Gm17762, Zcchc8, A330033J07Rik, Slc1a4, mmu-miR-466b-5p, Tbp, H3c11, Myh9, Pcgf2, Pip5k1a, Idh2, Glb1l2, Kcnd2, Actl10, Iqgap2,
Fbxo47, Pum2, Dhx9, Mir196b, Zfp955b, Mir6399, Sorl1, Erich4, Spopl, Rtkn, Smarce1, Tdrd3, Topors, Tceanc2, Traf3ip2os1, mmu-miR-669h-3p, AI314976, Mir6352, Pfdn1, mmu-miR-5620-5p, Hsd3b7, mmu-miR-183-5p, Mir1960, Hdac1, Tial1,
Rtn4r, Cldn4, Arhgap6, Etaa1, Prps1l3, Tle3, Insm1, Socs2, Sall4, Fxn, Timm21, Zfp644, Cisd2, Mecom, Tceal5, Ephb3, Reno1, Dpagt1, Pip4k2b, Dis3l, Smc3, Mllt6, Ccdc12, Tuft1, Lin37,
Adam19, Ampd2, Xiap, Camk2a, Mir6420, mmu-miR-3073b-3p, Rtbdn, Micos10, Rasa1, Pank2, Pwwp3a, Smarcd1, Suv39h1, Parp9, Rbbp4, Suz12, Brat1, Mir1928, Spp1, Tbck, Rab24, Phaf1, Gm6297, Nppc, Dnajc21,
mmu-miR-130a-3p, Magi1, Glra3, Uncx, H2-DMa, Rpl23a, Platr8, Szrd1, Usp29, Mir28b, Ppp6r3, Tmem60, Ankrd26, Cmtr1, Gnasas1, Xrcc6, Tapbp, Spsb3, 3110021A11Rik, Sox3, Gm17066, Agbl5, Atp2c2, Phactr1, Tfdp1,
Mettl14, Sox4, D3Ertd751e, Cdc25a, Prkdc, Eif4ebp2, mmu-miR-20a-3p, Dmac2, Mettl28, Prcp, Nxt1, Polr2c, Timm50, Rbm22, Adamts19, Tkt, Mbd2, mmu-miR-5105, Rab5c, Ctdnep1, mmu-miR-218-1-3p, Dgke, Tmem45a2, Cited2, Kcna3,
Cdc5l, Shroom4, Atf2, Prdx2, Snord4a, Dbf4, Syvn1, Ckb, Zcrb1, Hnrnpd, Pla2g15, Grin3a, Cstf2, Patz1, Zfp384, Sdc4, H2ac8, mmu-miR-669m-5p, H3c4, Mir3470b, Cox7b, Rmnd5a, Mrps12, Lrrc51, Trap1,
4933433G15Rik, Btf3l4, Dpysl2, Cnnm1, mmu-miR-669p-5p, Nsd3, Ndrg3, Nr2c2ap, Hcn3, Rnf149, Cdk2, Zfp444, Arhgap11a, Sumo1, Oip5os1, Glg1, Pigl, Usp6nl, Mir1945, Pcdhga9, Nup93, Kri1, Ndufs7, Klhl26, Ube2k,
Spmip1, Mir5710, mmu-miR-5626-3p, Brsk2, Smarcd2, Oga, Nubp1, Rnf145, Rpn2, Gm5643, Snord22, Tyms, Noc2l, Pik3r4, Ubqln1, Atl3, Nsun5, Zdhhc17, Zfp524, Dipk1a, Nhlrc2, Vcp, mmu-miR-5627-3p, Stag1, Zfp503,
Phf5a, 2900076A07Rik, Cnot1, Mir3960, mmu-miR-191-3p, Clk3, Gm5113, Ttc32, Dhx40, Pten, Trp53i13, 2010106C02Rik, Mphosph9, Zfas1, Haus4, Igf2bp1, Nfx1, Pdlim1, Ap5z1, Mapt, mmu-miR-138-2-3p, Got1, Tll1, Cox17, Shmt2,
Fbxl3, Macir, Atp13a1, Ubn1, Srsf2, Cdh16, Pard6b, Pkmyt1, Ap2b1, Ninl, mmu-miR-1966-3p, Rcc1, Kit, Nkrf, Anapc15, Rsrc2, Atp5pd, Fndc10, Nipbl, Carmil2, Pgap1, Babam2, Atp6v0e, Aif1l, Zfp804a,
Nfil3, Mir17hg, Ntrk3, Zc3h4, Shb, Pym1, Ccne2, Zfp784, mmu-miR-3060-3p, Adrm1, Gsk3b, Cadps, Slc25a46, Nub1, Edc3, Cachd1, Hspb9, 4930513N10Rik, Kcnrg, Sesn1, mmu-miR-200c-5p, Tfap4, Ccn2, Slc3a2, Neto1,
Plekhj1, Mir1954, Rbbp8, Vat1, Tbrg1, Ung, Mir20a, Sclt1, Ndufab1, Ogfod2, Snrnp48, Igh-VJ558, Pml, Mir599, Alkbh8, Zscan10, Hus1b, mmu-miR-3086-3p, Lman2, Mpped2, Slc16a2, Fzd5, Brox, Gm15441, Nkx1-2,
Ccdc18, Prkd3, Mrm2, mmu-miR-196a-1-3p, Gtf3c2, Mcm4, Cdc45, Ndufa11, Trp53-ps, Arsk, Rhoc, Tbc1d7, Gpat2, Ddx21, BC020402, Pmel, Lin54, Rabl6, Nucks1, Ssr1, Dido1, Ccna2, Spry2, Pycr2, Banf1,
Phf12, Ndufa13, Slc6a2, Eloc, Abhd10, Dyrk1b, Ncapd2, mmu-miR-130a-5p, Snord2, Ngrn, Snrpa, Snord72, Zfp688, Septin8, Snord65, Tor1aip2, Mir6339, Tas2r138, Bmp15, Wwox, Psmc3ip, Mir1898, Triml2, Wdr62, Kif13b,
Ing3, Atf7, Cand1, 4632428C04Rik, Prorp, Fn1, Rrm2, Cct4, Pfn1, Snx30, Mcm3, mmu-miR-466l-3p, Cox5b, Cnppd1, Tpgs1, Clk2, A630077J23Rik, Fuz, Xpo1, mmu-miR-10b-3p, Chst12, mmu-miR-574-5p, Slc39a4, Pfkm, Gch1,
Dnmt1, Pyy, Tacr3, Mepce, mmu-miR-501-3p, C2cd4c, Prox1, Mthfd1, Tonsl, A230070E04Rik, Zfp27, Fchsd1, Mir5133, C1d, Nsd1, Or8i2, mmu-miR-3089-3p, Ippk, Srrt, Fancg, Snrpb, Sugp1, Gm5069, Zfp169, Galnt11,
Uqcc5, Trib3, Paics, Nkx2-4, Dhps, Cdca7, Nup153, Cap1, Peg3, Unc13b, Irf1, Mrpl13, Eif1, Hnrnpa1, Rpl15, mmu-miR-669o-3p, Zar1l, 9330020H09Rik, Cox7a2, mmu-miR-3074-2-3p, Jagn1, H2bc26, Gm15663, Tsg101, Rbm4b,
Atrx, Snora62, Odc1, Rpa2, Dhrs3, Nsl1, Tcp1, Snhg1, Ercc3, Tprkb, Leng8, Fbxo2, Ankrd10, Helb, Gon4l, Mis12, mmu-miR-5107-5p, mmu-miR-143-5p, mmu-miR-5627-5p, Ssbp3, Cnbp, H2bc7, Mir483, Mapk8ip3, Gin1,
Casp3, Lpl, Orc2, E2f2, Mir1892, Cbfa2t2, Cldn9, Mid1ip1, Smchd1, Terf2ip, Sim2, Lin52, Zcchc3, Nfatc2ip, Pold2, mmu-miR-124-3p, Il4i1b, D430041D05Rik, Impact, 1700012D01Rik, Lurap1l, H2aj, Jmjd4, mmu-miR-223-5p, Tmem179b,
Rai1, Traf3, Mir17, Hcn4, Usp2, Smyd4, Btg2, mmu-miR-297a-3p, Pou4f1, Atad1, Snrpd2, Rpsa, Kif2a, Prr12, Timp3, E2f5, Zfp28, Chrac1, Fiz1, Jtb, Slc4a2, Prrt2, Lpxn, Ttc16, Cdk5r1,
Ppp1cc, Rtca, Rab26os, H2ac12, mmu-miR-145a-3p, Dpm1, Poli, Homer3, Vaultrc5, Ppp2cb, Tubgcp3, Srd5a1, Cetn2, Ppig, Ifitm2, Dtwd1, Csrp2, Ebna1bp2, Gata1, Smim48, Smim3, Psrc1, Mphosph10, Mzt1, Yif1b,
Ipo11, Mir1967, Gpatch2l, Slc16a6, Rpl37a, Gga1, Slc9a8, Tbc1d9, Rbm25, Nes, Taok2, Cip2a, Kcnq3, Dlx1, Ccnd3, Siva1, Hnrnph3, Brpf3, Ube2m, Vmn1r227, Nup210, Tbx19, Plekhf2, Eif4a2, Tpra1,
Orc3, Ppdpf, Rnaseh2c, Nkx6-2, Wee1, Bard1, Atp10a, Wrn, Parp1, Stk35, Ercc5, Tlcd1, Lin7a, Sez6l2, Slc41a1, Tepsin, Clk4, Cdkn1b, Vkorc1l1, Snupn, Smg5, Hhatl, BC037704, Ppp1r9b, mmu-miR-31-3p,
Anapc5, Csrnp1, Fam169a, Scrt2, mmu-miR-875-5p, Ovol2, Caprin1, Tyro3, Pdcd7, Ppcs, Kcna7, Susd6, Zfp212, mmu-miR-125b-2-3p, Zeb2os, Ca5a, Rasgrp3, 1700120C14Rik, mmu-miR-19a-3p, Ppp1r12b, Bap1, Med21, Ccdc62, Rufy4, Prdm5,
Pabir3, Chst11, Ankrd13d, mmu-miR-19b-1-5p, Cdc42bpa, Iqgap3, Tmem108, Polr1has, Cnot3, Cep350, Nek8, Mir1966, Suv39h2, Rpl7, Scd1, 9130024F11Rik, Arf5, Gpr155, Capns1, Scube3, H4c18, Efhc1, Rps7, Magi3, Cxxc1,
Mir1971, mmu-miR-500-3p, Mir425, mmu-miR-141-3p, Ppil1, Slc25a25, Mlh1, mmu-miR-124-5p, mmu-miR-129-2-3p, Ddrgk1, Kif11, Gm15760, AI504432, Alkbh2, Trip12, mmu-miR-466l-5p, Tab2, Cnot9, Tom1l1, Nadk2, Astn1, Mir129-2, Atg7, Nol4l, Rab11fip5,
Ccdc14, Zfx, Naa50, Myg1, Trp53, Mir19b-1, Tada3, Hspd1, Arpc1b, Nsfl1c, Gbx2, Ptch2, Ndufs6, Casp8ap2, Cspp1, Rad21, Tmx2, Cdkn2d, Larp4b, Crim1, Tuba1c, Fars2, Mettl3, Tatdn3, Tspan2os,
Rb1, Zfp148, Khdrbs1, Fbxo5, Hnrnpul1, mmu-miR-3108-3p, Camk2n2, Arid1a, Mnat1, 2300009A05Rik, Mettl8, Oas1c, mmu-miR-10b-5p, Cdx4, Fech, Frmd4b, Kif21b, Rad51c, mmu-miR-5620-3p, Ocel1, Ipmk, Bspry, Usp22, Blmh, Klf10,
Reep1, Lancl2, Ubxn2a, Mir467f, Tex14, mmu-miR-1306-5p, mmu-miR-149-3p, Atp1b1, Ccnt2, Tubb5, 9330159M07Rik, Mir706, Rpl8, Smc4, mmu-miR-384-3p, Sack1h, Pax6, Zzz3, Srebf1, Rusc1, Mcm6, mmu-miR-223-3p, Adcy10, Ccdc85c, Akip1,
Lrch3, Hells, mmu-miR-1897-3p, Gm13375, Creld2, Fezf1, Neurog2, mmu-miR-501-5p, Ext1, Ik, Cebpa, mmu-miR-6537-5p, Zmat1, Zfp574, mmu-miR-32-5p, Platr10, Mir130a, Elavl4, Hdac8, Apbb2, Chst14, Gtpbp1, Atrip, Mad1l1, Tead1,
Avpi1, Ripk1, Pprc1, mmu-miR-125b-5p, Stard3nl, Gm10052, Tmem69, Atp5if1, Mir6408, Snhg5, C2cd2l, Ubap2, Gspt1, Mboat7, Ribc1, Tbl2, Zfp646, 2610027K06Rik, Syne1, Tmppe, Epm2aip1, Siglec5, Polr3gl, Emd, Rprd2,
Phkb, BC033916, Ncbp2, Map3k7, Lamtor2, mmu-miR-191-5p, Pign, Mir6349, Cenpm, Igfbp3, Lgi2, Commd8, Lhx1os, Lhx3, Tubgcp5, H2bc11, Acads, Chmp2a, P2rx3, Bsg, mmu-miR-466n-5p, Mien1, Plag1, Fmc1, Slc26a6,
Slc25a32, Lrch1, Gtf2h2, Wdr47, Faim, Mir1934, Sin3b, Cnot6l, Cops6, Nop2, Chchd7, Zfp410, Mir124-2hg, C2cd5, mmu-miR-143-3p, Pigf, 1110002L01Rik, Tfrc, Mir1897, mmu-miR-669a-3p, Sebox, Adam23, Cox6b2, Prlhr, Nup35,
Tbcd, Ddx39a, Mir1306, Rad23a, H2ac13, Neat1, H1f5, Nup62, Tmem200b, Slc25a31, Birc5, Rpl29, mmu-miR-92a-3p, Lats2, Arpc5l, Sox12, mmu-miR-669p-3p, Mmut, Ccdc146, Mcidas, Rps6kb1, 9430037G07Rik, 6230400D17Rik, E2f8, Srprb,
Atxn7l3b, Nmt2, Ldha, L3hypdh, Psmb9, Arl6ip4, Cript, Rsbn1, Nsmce3, Msh3, Cdc37l1, Thbs3, Adh7, mmu-miR-483-3p, Ctnnb1, Ccdc38, Fam228b, Gtf2f2, Rbm3os, Zbtb45, Gm6644, mmu-miR-1306-3p, Med9, Rabep1, Gpr19,
Polr1c, Zic5, Zfp512, Asf1a, Mir6395, Ptbp3, Abcc4, Fzd9, Bach1, Cimap1b, Uxs1, Meaf6, Usp32, Ythdc1, Abhd12, mmu-miR-1966-5p, Dnah6, Vps26b, Amigo3, mmu-miR-96-5p, Cfl1, Lsm2, mmu-miR-5115, mmu-miR-5624-3p, Msln,
Rbmxl1, Tmem63a, Rabggtb, Tcam1, Atpaf1, Glyr1, A830018L16Rik, Zw10, Cobl, Ndufaf6, Rnf44, Phox2b, Pidd1, mmu-miR-3110-3p, Adgrv1, Lockd, Slc39a1, Acad12, Lrrc4, Tubd1, Pabpc1, Zc3h6, Klhl7, Pif1, Tex30,
Rcbtb2, Ncor1, Celf4, Mrpl52, ORF61, Nhlrc3, Arrdc3, Ube2n, Alg3, Rab3gap1, Myoz3, Dzip3, Snrnp70, Timeless, Rps18, Smpd5, Spmip11, Hscb, Ythdc2, Nbn, Lmbr1, Nsdhl, Poll, Otud7b, Ewsr1,
Kif5b, Ing2, Zup1, Endod1, Yap1, Tfdp2, Cenpp, Snord12, Slc25a36, Mcm10, Arhgap36, Mpzl3, Nr3c1, Tspan31, Stt3a, Snord49b, Nkd2, Cdkn2aip, Zfp58, 4930503L19Rik, Neo1, Zfp64, Rassf4, Aurka, mmu-miR-3059-5p,
6820431F20Rik, Mir2861, Fkbp1a, Pnn, Zfp518a, Ppm1e, Ptprk, Tmem238, Tacc3, Ghrh, mmu-miR-3110-5p, Fam72a, mmu-miR-3089-5p, Phc1, Cdkn1a, Serf1, Morc4, Barx1, Insl3, Snora81, Cnn3, Lrrc36, Stap2, Kif16b, Luc7l3,
Rnf38, Hnrnpf, Upf3a, Mir196a-2, Gm16845, Ppfibp2, Chchd2, Zfp871, Vmn1r40, Trmt2a, mmu-miR-3108-5p, Galr2, mmu-miR-5107-3p, Rbpms2, Xkr7, Nrp1, Hoxc10, Ccdc28a, Rsl1d1, Mdc1, Aloxe3, Kirrel1, Nsf, Eif5a, Erf,
Urod, 4831440E17Rik, Tyw1, Klf4, Ipo7, Stx5a, Gopc, Id3, Syp, Lsm10, Snapc5, Sp3, Prpf39, BC024978, Msl1, Snd1, Ntng2, Snora69, 4933411E08Rik, Inhbb, Fancd2os, Mipol1, Dnah8, Chsy1, 4930577N17Rik,
Ckap2, Pan2, Rtf2, Gse1, Sv2c, Stum, Orc6, Catsperd, Ascl4, Clspn, Spsb1, Pmf1, Rnf168, B4galt1, Mfsd11, Slc10a3, Desi1, Hnrnpa2b1, Vps45, Naa38, Hexim2, Itga3, Gm4285, Slc68a2, H2bc22,
Ints7, Sdc1, Taf1, Ctbp1, mmu-miR-483-5p, Mybl2, Edem3, Pigv, Med18, Ube2v1, Nell2, Vps28, Cnot10, Rnpepl1, Vps13b, mmu-miR-133a-3p, Napg, Get3, Ost4, mmu-miR-466h-5p, mmu-miR-344g-3p, Scn8a, Epha2, Nolc1, Mtpap,
Abce1, Ell, Rdm1, Ccnt1, Mtrf1l, Med6, Snapc4, mmu-miR-222-5p, Mrpl30, Thoc1, Nr1h2, Snx29, Mir1931, Kdm6a, Gid8, Tbc1d31, Mir467g, Ddb2, Inha, Clic1, Alpl, Mcm2, mmu-miR-17-3p, Trim23, Prdm6,
Nol7, Tnrc18, Fbxl12os, Rnf227, Cbx1, Gmnn, Cenpb, 2210408I21Rik, Casp2, Slc7a7, Spint1, Mtf2, Trim37, Atp5pf, Zfp280d, Lactb2, Sf3a2, mmu-miR-18a-3p, Ralbp1, Map7d1, Rap2b, Usp45, Gm4532, Gsr, H4c17,
Uba3, mmu-miR-101b-3p, Stat5b, Ywhag, Ccnd1, Usp1, Ubl4a, Hnrnpk, Kdm4a, Mcu, Iscu, Ogt, Rbm15, Stag2, Lzts3, Tcf4, Duoxa2, Gart, Npr3, Gclc, Gpx7, H2bc13, Platr14, Slc25a51, Senp3,
Mc2r, Mbd5, G630025P09Rik, Atp5mc2, Polr2m, BC049715, Pcdh7, Nfatc4, Iqcg, Etv4, Scaf8, Gas1, Fancl, Fbxl21, Bfsp1, Slc12a2, Stoml2, Enkd1, Smim5, Prr5l, Prox2, Ciao1, Dnajc16, Eef1e1, Neurog1,
Arl14, Fastk, Orc5, Sft2d3, Sod1, Rpp40, Lcmt2, Lysmd2, Hs6st3, Foxred1, Ppp1r15b, Tcf3, Nherf1, Alkbh5, Id2, Ubb, Icam1, A430035B10Rik, Kif1b, Cct3, Erbin, Tma7, Dock9, Ammecr1l, Npy1r,
Manf, Rpl39, Trim27, mmu-miR-466n-3p, Gm5089, Hs6st2, Mdn1, Npat, A230072C01Rik, Nxt2, Nr6a1, S100pbp, Pde12, Matr3, Tmem143, Slc22a23, Vmn1r239-ps, Pex12, Aspm, Brd2, Abcb7, Ankib1, Scd2, Stmn1, Xrcc2,
mmu-miR-145a-5p, Rbbp7, Creg2, Tmco6, Rogdi, Ints13, Mycn, mmu-miR-669o-5p, Hacl2, mmu-miR-5626-5p, Chd4, Pth2, Dmbx1, Rpl7l1, mmu-miR-31-5p, Nudt1, Ppie, mmu-miR-135a-1-3p, 1110059G10Rik, Atg14, Snrpb2, mmu-miR-138-5p, Tecr, 2610005L07Rik, Pskh1,
Tomm40, Lmnb1, H3c7, Ndn, Mrpl3, BC031781, Ermardl2, Kcns2, A230028O05Rik, Gnl2, Phip, Smarca4, Dalrd3, Nvl, Mmp14, Cacybp, Apip, Mir709, Wasf1, D430020J02Rik, Zfp459, Fbxo9, Itpr1, Rab11a, Nid1,
Sgk1, Snhg8, Uck1, Taf8, Wdr45, Dusp1, Fscn3, Cdh2, BC005537, Dars2, Bckdha, Cecr2, Creg1, Igf2bp3, Slc38a4, Fkbp1b, Rnaseh2a, Mir343, Cep95, Tmem208, Msto1, Tspan7, H3c8, Dll4, Ptprz1,
Tk1, Vmn1r53, Pim3, mmu-miR-3074-5p, Zfp473, Arhgef7, Foxj3, Fscn1, Pim1, Rab25, Mxd3, Morn1, H2ac22, Ddx23, Mbd1, Fbxo8, Mir6413
